Transcription factor: MAFA (MAF bZIP transcription factor A)
Species: Homo sapiens
Database: ChEA3 tissue library, retina
Content: genes co-expressed with the factor in samples of this tissue

Co-expressed genes (300):
RNF149, PIK3C2A, TRPS1, SP5, DOLPP1, ETF1, IL5, HECA, RBP7, OSBP, PTP4A2, MAJIN, SEL1L, PSG2, SLC7A1, FGF21, NAA30, BARX1, ATF3, ARFGEF3, ADM, LARP1, MSX1, UBQLN1, CERT1,
NFATC2, NET1, GNA13, CTH, SRXN1, ERO1B, YTHDF3, ZDHHC3, PIK3CB, ZNF213, CEBPA, SLC31A1, P2RY2, YBX2, CD2AP, CHAC1, DUX4L19, PDXDC1, PSMD11, SEMA4D, ARF1, ILRUN, C19orf38, ZNF280B, RUBCN,
RAPGEF1, ANKRD40, CCSER2, OSGIN2, FBXO33, RP11-244K5.6, MFHAS1, ELOVL5, TMEM248, BMP8A, TPST1, CHRD, DUX4L18, CEBPG, KCNK13, PKNOX2, AC079781.5, PRR18, NOMO3, GFOD1, CYP51A1, DCAF10, UBE4A, MRAS, HSPB8,
BEND3, STK40, SPCS3, SESN2, LITAF, RP3-336K20__B.2, NOP9, IFRD1, DUX4L16, SHQ1, MIEF1, ARHGEF2, CD55, GFPT1, XPO7, HDLBP, YTHDF2, UBE3C, GCH1, MAP3K9, SLC39A8, KRTAP5-1, YOD1, MAP3K10, IFNLR1,
MKX, EPRS1, ACBD3, HSPH1, MCAM, SIX2, DRD5P1, MAP3K2, DNAJC3, DUX4L26, OTUD1, SEC16A, COG5, RB1, ISCU, SLC67A2, SPTY2D1, HLA-A, NGEF, RP11-1292F20.1, RAB5B, OCRL, ACSL1, RNF10, ERICH2,
SERTAD2, GOLGA4, SC5D, SIRPA, ISM2, TMEM131, UBE2O, HLA-B, FICD, STAU1, SYPL2, TMED5, RP11-717A5.1, DERL3, OVOL2, RP11-216F5.1, RNF168, MLEC, RHOQ, TBXT, SVIP, LARS1, DOCK6, ARRDC4, SDE2,
CUL5, TPM3, BICD2, TAX1BP1, UFM1, SEC24A, GATAD2A, CDR2L, RPF2, KIF5B, RP11-564D11.3, PGAM5P1, UBQLN4P1, LARP4B, YPEL5, PDSS2, PCDH1, MSMO1, CRACDL, PREB, IFNA20P, CHCHD4, ASNS, TRAPPC14, RHOXF1P1,
RFK, ADM2, C1QL4, ARAP2, TMEM33, ATP11B, SLC39A14, RP11-1281K21.9, RP11-138A23.1, ALG2, MYO1D, RTN4RL2, ZBTB2, PICALM, USO1, MCOLN1, OSBPL8, BRD4, ANKRD30BL, SAMD4A, PSME4, CUL4A, ZZEF1, LYSMD3, DLEC1P1,
GRPEL2, GARS1, MRGPRX2, PGBP, CNOT6LP1, SEC61A1, SLC41A2, WASL, RALA, CANX, TAF3, MB21D2, BHLHA15, IARS1, SLC4A9, NFKBIB, TRIP12, DNAJA2, TNFRSF18, PHOSPHO1, EIF3A, MGAT4A, DUX4L17, KLHDC7B, ERC1,
RP5-862P8.2, MESD, CTBP2P6, TESK1, FAM220A, CT476828.20, SERP1, OR2AO1P, TADA2B, GTSF1L, RRAGC, G3BP2, RNF114, LASP1, RAB14, PDCL2P2, KRT18P41, INSIG1, SBNO1, SMG5, SMAP1, FLNC, DAZAP1, NRDC, NOMO1,
GATA5, RXFP3, RASSF3, FAM117A, RP11-153F5.3, RP11-350E12.5, IFIT5, KPNA4, FREY1, GRID2IP, OOSP1, SLC35F6, CALU, VAMP3, CCDC117, USP38, PTBP3, IQGAP1, IRS2, DENR, EIF1AD, WIPF1, SLC2A13, GCC1, ISCA1P4,
HSPA9, KIF13A, LIG4, CSDE1, RP11-278I4.1, CREBBP, REXO1, GALR2, OSTM1, KTN1, RP11-678G14.6, CGREF1, PSAT1, SNX30, RP11-400G3.5, EIF5, FAM91A1, MAPK6, DRD5P2, TMED7, RIMOC1, GOLPH3L, PAQR5, EYA4, RP11-11A9.2
